Organism: Drosophila melanogaster
Source: FlyBase phenotype annotations (phenotypic class, or the anatomical structure affected)

Genes whose perturbation gives this phenotype (1):
- wg (wingless): wg<l-17> PMID:16469971

Further genes annotated to more specific terms (1):
Psn

Phenotype: ventral epidermis primordium
A(n) primordium that develops into some denticle field anlage and some anal pad primordium and some embryonic ventral epidermis and some imaginal disc primordium and some ventral apodeme anlage and some ventral trunk epidermis primordium. It develops from some ventral neuroectoderm.
Identifier: FBbt:00005533
Parent terms: is a developing embryonic structure; is a primordium; is a ventral ectoderm derivative; part of early extended germ band embryo
Child terms with annotated genes: epidermoblast (1)
